Organism: Candida albicans SC5314
Source: Gene Ontology annotations
Aspect: molecular function
Evidence codes: IBA biological aspect of ancestor

Genes annotated directly (2):
- TAZ1 (lysophosphatidylcholine acyltransferase): enables, IBA
- LPT1 (lysophospholipid acyltransferase): enables, IBA

GO term: 1-acylglycerophosphocholine O-acyltransferase activity
Catalysis of the reaction: 1-acyl-sn-glycero-3-phosphocholine + acyl-CoA = phosphatidylcholine + CoA.
Identifier: GO:0047184
Parent terms: is a acyltransferase activity, transferring groups other than amino-acyl groups
